Organism: Caenorhabditis briggsae
Source: WormBase anatomy annotations

Genes expressed here (1):
- Cbr-glp-1 (Protein CBR-GLP-1): WBPaper00004520

Further genes annotated to more specific terms (3):
Cbr-gcy-18, Cbr-gcy-8, Cbr-pop-1

Structure: embryonic cell
cell that exists in and is part of an embryo.
Identifier: WBbt:0007028
Parent terms: is a Cell
Child terms with annotated genes: AFDR (2); AFDL (2); MS (1); E (1); MSp (1); MSa (1); Ep (1); Ea (1)
